# TRNA Methyltransferase Complex (GO:0043527)

Organism: Homo sapiens
Source: Enrichr library GO Cellular Component 2026
Set type: genes annotated to a Gene Ontology cellular component
Resource: http://www.geneontology.org/

Genes (9):
METTL1, THUMPD2, THUMPD3, TRMT11, TRMT112, TRMT6, TRMT61A, TRMT61B, WDR4
